spliceosomal tri-snRNP complex assembly
Saccharomyces cerevisiae S288C, Gene Ontology annotations

The formation of a tri-snRNP complex containing U4 and U6 (or U4atac and U6atac) snRNAs and U5 snRNAs and associated proteins. This includes reannealing of U4 and U6 (or U4atac and U6atac) snRNAs released from previous rounds of splicing to reform the U4/U6 snRNP (or U4atac/U6atac snRNP) as well as the subsequent association of the U5 snRNP with the U4/U6 snRNP (or U4atac/U6atac snRNP) to form a tri-snRNP that is ready to reassemble into another spliceosome complex.

Identifier: GO:0000244
Synonyms: assembly of spliceosomal tri-snRNP; spliceosomal tri-snRNP assembly
Parent terms: is a spliceosomal snRNP assembly
Aspect: biological process
Evidence codes: IBA biological aspect of ancestor; IDA direct assay; IEA electronic annotation; IMP mutant phenotype

Genes annotated directly (6):
- AAR2 (U5 snRNP complex subunit AAR2): involved in, IMP PMID:11720285
- PRP8 (U4/U6-U5 snRNP complex subunit PRP8): involved in, IMP PMID:17934474; IDA PMID:23393194
- PRP24 (U6 snRNP complex subunit PRP24): involved in, IMP PMID:29717126; IDA PMID:9452384
- LIN1 (U5 snRNP complex subunit LIN1): involved in, IBA
- PRP6 (U4/U6-U5 snRNP complex subunit PRP6): involved in, IBA
- SNU114 (U5 snRNP GTPase SNU114): involved in, IMP PMID:16540695

Genes annotated directly: involved in, IEA (5):
- PRP31 (U4/U6-U5 snRNP complex subunit PRP31)
- SNR14 (ncRNA)
- SNR6 (ncRNA)
- SNR7-L (ncRNA)
- SNR7-S (ncRNA)
